Cancer stem cell, Blood
Homo sapiens, CellMarker 2.0

Papers: CD93 is expressed on chronic myeloid leukemia stem cells and identifies a quiescent population which persists after tyrosine kinase inhibitor therapy. Leukemia 2020 (PMID 31896780)
Tissue: Blood
Condition: normal

Marker genes (4):
- CD93 (CD93 molecule): experiment (PMID 31896780)
- DPP4 (dipeptidyl peptidase 4): reported as CD26; experiment (PMID 31896780)
- IL1-RAP: experiment (PMID 31896780)
- IL2RA (interleukin 2 receptor subunit alpha): reported as CD25; experiment (PMID 31896780)
